Organism: Homo sapiens
Source: ChEA3 tissue library, all tissues
Content: genes co-expressed with the factor in samples of this tissue

Co-expressed genes (300):
LRRC7, ACAP2, NEMF, KATNBL1, RPL13P4, ZNF547, ZNF345, CTD-2062A1.2, ENPP7P10, NRG4, ABI2, NUS1, ARRDC3, AC090958.1, KCNN3, NIPSNAP2, ANKRD36, RP11-317B17.4, CNOT8, CDC42BPA, SATB2, BMS1P1, POU3F2, GPR22, ADAMTSL3,
MRPL40P1, IGFL4, AKAP6, PGAP1, NAV3, TIAM2, RP11-643G16.4, CCDC30, RPAP2, RP11-530N7.2, PHIP, RP11-16E23.4, FSIP2, ASNSD1, PGM5P2, ANKRD36B, TP53BP1, TMEM116, TAFA1, ASB3, CCDC122, ANKRD12, TAS2R4, MBD5, INTU,
ANKAR, RP11-460E7.8, FAM228B, ALG9, TFAP2B, RP11-307A17.2, ODF2L, MCMBP, REEP1, KIAA1328, TOX3, CCT6A3P, PBX1, NKTR, MIPOL1, ZNF292, HTN1, KCNV1, MCF2L2, SCN3B, TEX55, ZNF713, SRGAP3, ALG6, CDKL5,
ZNF519, SLC4A10, ENTPD3, MAB21L3, ZBTB8B, TMEM108, COPRS, PCDHA4, FRK, ATP9B, CFL1P1, BBX, TBC1D32, SFT2D2, AKAP9, AC007906.1, SANBR, PATE4, CCDC90B, PIK3C3, HECTD2, TTC3, EVI5, ZNF382, KMT2E,
ZNF704, ZNF891, SLFN12L, LLNLF-187D8.1, CCDC88A, SBF2, IQCK, FAT3, FRRS1L, ZNF621, ZSCAN30, SOCS4, SYT14, ZNF644, OLA1P3, MAP2, AGO3, ATRX, ADGRL3, SPINK9, TMEM182, RNFT2, SESTD1, RP11-619A10.1, AC008565.1,
TMEM212, NEDD4, FZD3, KAT6B, CCDC144A, ZC3H6, CHD7, PCM1, EPB41L4A, NBPF20, PAK3, XKR4, GCC2, ZNF793, CFAP69, ZNF791, ERCC6L2, NCBP3, SIGLEC8, AP002962.1, ZNF557, ATF7IP, ASPA, ATG4C, CCDC169,
MAP1B, ZNF280D, ACOT11, RORB, TIA1, RP11-455G16.1, CLASP2, SYNE2, ASTN2, LINC02210, NHP2P1, WTIP, KCNG4, ZNF471, RP11-1023L17.1, RP11-536C10.3, NREP, PTPRD, STK33, RUFY3, AP000769.1, MYT1L, ZBTB20, ACER1, CYB5R5,
SBK1, RP11-124L9.2, NOVA1, TUBA1A, N4BP2L2, PBX3, RILPL1, GNRHR2, ZNF264, ZC2HC1A, MAGI2, TIGD1, ZNF462, ASXL3, ANKS1B, RP11-157K17.5, DNAL1, UNC80, CLN5, ALG11, ZNF568, USP33, HELB, EYS, TEX9,
ANKRD36C, AC156455.2, DCDC1, LINC02898, NOPCHAP1, BRD10, SNTG1, RALGAPA1, CHD9, NBEA, MAP3K13, FAM217B, ZNF8, MDM4, CLLU1, PKD1L2, TET2, VPS13B, KIF21A, FAXC, RFTN2, FBXO48, SCN3A, SAG, GRAMD4P3,
GSTO2, RUFY2, GPR137C, FGF13, CCDC125, CA5A, ORC4, DMAC2L, ADGRB3, FRA10AC1, BOD1L1, WSB1, FOXL2NB, RIC3, ITSN2, TMEM266, AFDN, TMEM169, HTN3, SPIRE2, SLC14A2, ZKSCAN1, NHSL1, REXO1L1P, PCNX4,
ZNF442, DPY19L1P1, RP5-1000K24.2, SUZ12P1, HNRNPA1P54, PNISR, FRYL, ZC3H8, TRIM73, FAM241A, MBIP, ZNF37BP, RTF1, BLOC1S6, CYB5R4, ZNF26, FTO, PCMTD2, CTC-281F24.3, ZNF527, ST8SIA1, ZNF124, EFCAB5, ERC1, MYLK3,
ZNF100, ZNF91, HUNK, ZNF674, ARID1B, DNAJB14, PAAF1, BEX1, DISP2, POU5F2, RSF1, SHPRH, TMEM213, TSHZ2, PLEKHA5, YWHAQP5, PCDHA9, PDE6A, PCDHGA8, AL023806.1, RP5-1063M23.3, MPV17L, ANKRD26, USP9Y, ZC3H11D

Transcription factor: BAZ2B (bromodomain adjacent to zinc finger domain 2B)
